Organism: Mus musculus
Source: Gene Ontology annotations
Aspect: biological process
Evidence codes: IEA electronic annotation; ISO sequence orthology; ISS sequence or structural similarity

Genes annotated directly (3):
- Otub1 (OTU domain, ubiquitin aldehyde binding 1): involved in, ISS; IEA; ISO
- Rnf169 (ring finger protein 169): involved in, ISS; IEA; ISO
- Twist1 (twist basic helix-loop-helix transcription factor 1): involved in, IEA; ISO

Further genes annotated to more specific terms (38):
Abl1, Atm, Aunip, C1qbp, Cgas, Csnk2a1, Cyren, Ercc6, Fancb, Fbh1, Fignl1, Firrm, Gfi1, Helb, Hmga2, Hsf1, Kat5, Klhl15, Kmt5a, Mad2l2, Mre11a, Nudt16l1, Ogg1, Parpbp, Pias4,
Plk1, Polq, Prmt1, Radx, Recql5, Rif1, Senp3, Shld1, Shld2, Shld3, Smchd1, Trp53bp1, Ubqln4

GO term: negative regulation of double-strand break repair
Any process that stops, prevents or reduces the frequency, rate or extent of double-strand break repair.
Identifier: GO:2000780
Parent terms: is a negative regulation of DNA repair; is a regulation of double-strand break repair
Regulates: negatively regulates double-strand break repair
Child terms with annotated genes: negative regulation of double-strand break repair via single-strand annealing (1); negative regulation of double-strand break repair via homologous recombination (30); negative regulation of double-strand break repair via nonhomologous end joining (7)
